Organism: Homo sapiens
Source: Harmonizome dataset TargetScan Predicted Conserved microRNA Targets
Set type: microRNA
Association: target gene-microRNA associations predicted using conserved miRNA seed sequences
Measurement: association by computational motif search

Genes (208):
H3-3B, OPCML, RNF6, WDR64, ESRRG, ATP6V0E1, UNC80, PRRC1, SLC2A3, UQCRB, B3GNT9, ACTC1, BTRC, SHISAL1, XPR1, MAT2B, PAX8, PAK6, CTDSPL, APP, SLC27A4, TAT, MLEC, TRIAP1, IL6ST,
LEPROTL1, KRT4, SYCP2L, DBH, SHB, GANAB, FOXO1, RGMB, MAML3, CHIC1, SYS1, WHR1, TMEM167B, SMAD4, SNX1, SPMIP8, SPATA13, RNF150, NME9, DPH5, TFE3, SRGAP2, SCN2A, DNAJC14, F11R,
PHF8, SRRM5, SFXN5, SCD5, FYTTD1, PODXL, SCD, KMT2B, SUSD6, TRERF1, USP47, EEF1AKMT2, CASP10, GALNT1, PALM2AKAP2, IGDCC3, PDCD10, STK36, HPS4, VANGL2, ZNF22-AS1, COX10, CHD1, CUX2, NIPA1,
REPS2, FNIP2, NUMBL, SUPT3H, FAT3, MIPOL1, TM9SF4, DLG2, MB21D2, ARID2, MPZL2, PLEKHB2, NCOR2, FBXW7, UBE2Q1, LMO3, DAG1, REPS1, FRMPD4, CALB1, KAZN, ZRANB1, EDARADD, HDDC3, RBBP4,
SPRY3, TMEM86A, ABHD15, LIN52, APPBP2, CDK2, ELAVL2, C11ORF48, TGFA, GSG1L, PIK3R1, PARM1, HECW2, ATP2C1, ZNF449, NFATC3, MGA, TMEM154, CEP68, DEDD2, CXCL9, KCNMA1, MTF1, ATG9A, ABCG8,
ATOX1, TCF4, EVA1A, DOLPP1, KLF12, WDR5B, OARD1, HTR7, FBXO41, ACKR3, ATXN7L3B, KPNB1, HNRNPA2B1, USP15, LOXL4, ABCC4, PATL1, AGFG2, ZNF655, APOLD1, KCNJ10, EIF4G1, VRTN, POU4F1, MICOS10,
TRAM2, NR3C2, PDPR, NMNAT2, ANKH, ZNF784, TJP2, RAB5B, TMEM242, TMEM253, PTK7, CCNQ, KCNJ11, AGO1, NXPE3, ASAP2, PLAU, IRAK2, TNRC6B, PHLDA3, ZNF507, QSER1, HIF3A, TLK1, BCL2L15,
RORA, TMEM260, DLGAP2, MDGA1, HIP1, TMEM201, LYPD6, THRB, LIN28A, NHLRC2, ZDHHC9, CADM3, RAB11A, SH3TC2, HIF1AN, CREB3L2, SCARF2, MGME1, SLC13A5, ARHGAP5, SNPH, FOXN2, UGGT1, CYP2U1, WNK3,
ZBTB21, NFIX, SRSF1, BEND4, SYNJ2BP, TENM4, CPLX2, TK2

Gene list: hsa-miR-4793-5p
Link: http://www.targetscan.org/cgi-bin/targetscan/vert_70/targetscan.cgi?mirg=hsa-miR-4793-5p
